Organism: Homo sapiens
Source: ChEA3 tissue library, endocrine glands
Content: genes co-expressed with the factor in samples of this tissue

Co-expressed genes (300):
PLEKHO2, SF1, SOX9, TRIM28, TSHZ3, NOTCH1, TCF3, LITAF, UBTF, TENT4A, SYNCRIP, CDR2, SYS1, EPHB1, TSPAN4, AGRN, GMEB2, LTBP4, BAIAP2, STK24, NPHP4, VEGFC, CCDC85B, ZMIZ1, PHC2,
ARHGAP23, VAV2, ZBTB2, ZBTB18, KLF2, OGFR, GANAB, TLE3, CD81, ARHGEF17, CNNM4, ADAM15, DIDO1, SETD1B, PIP5K1C, SH3BP4, SLC41A1, A4GALT, GEMIN4, SNX33, LMNA, TOB2, SZRD1, SMAD3, RBM15B,
RPS6KA1, PRAG1, ABL1, CCN1, UBP1, RFTN1, PDIA3, NCS1, FMNL3, PXDC1, CDC25B, ARHGAP39, MAT2A, PRPF6, PODXL, SDC2, TRAM2, ABHD12, MATR3, ZCCHC24, XAB2, CYBA, MEF2D, U2AF2, SRPRA,
UNC93B1, CSRNP1, MARK2, DDAH1, TOMM20, BCAM, TAMALIN, JUND, TTC7A, TMEM248, TRIB1, KLF13, CHST10, PHF2, CYTH3, MAP3K11, ZNF592, RAVER1, SLC38A10, PLCG1, PUM2, CTSZ, EHD4, LRRC47, POLDIP3,
SBF1, MOB3C, VASN, PRDM2, CDC42EP2, TMED3, KLF5, NUP98, PAK1, TNRC18, METRN, TGOLN2, CLPTM1L, RAPGEF1, LRP5, TXNDC11, GNL1, DNAJB11, PALM2AKAP2, SF3A2, PHF1, RIPK1, CHST14, SEC16A, MOB2,
SRF, RPA1, PPP2R5A, COL18A1, CPSF7, IRF7, PDXK, RTN3, PRRG1, PEAR1, SLC66A2, EPHA2, TRIM26, CRTAP, PYGB, SEMA4A, GPRC5A, ABCA2, SNTA1, FOXP4, SMARCD2, KDM1B, TLNRD1, SMG6, MAPRE1,
KCTD10, CLIC3, CTBP2, NCOR2, MKNK2, USP20, CABLES1, SQOR, EMD, SCARF2, TPRG1L, NFRKB, GLIS3, SPRED2, RYK, GRINA, SDF4, METRNL, MBTPS1, NELFB, SLC1A1, CDC42BPB, HLA-E, EPS8L2, APP,
JADE1, COL23A1, ITPRID2, CNN2, ACVR1, SPEN, IRF2BP2, JUNB, CLSTN1, MAPKAPK2, CIC, SETD3, ZBED2, HDAC1, FBXL3, FAM174B, HTRA1, RASA3, LSM14B, FBXO42, LTBP3, EIF3B, FZD1, ANKS6, AKT1,
EGR2, PIM3, NDST1, SART1, YTHDF1, FNBP1, DUSP14, BCL9L, FOXJ1, RALY, ISM1, CRY2, SF3B2, CHST7, ZC3H4, MXD4, ALDH18A1, CREBBP, PRPF19, CD24, THEM6, HNRNPUL2, TNFRSF11B, ARL4D, CCNI,
CLDN3, ITPRIP, HIRA, SOCS3, ABHD16B, IFT140, HHAT, STIM1, MPRIP, ALKBH5, GLYR1, CYB5D1, DEAF1, CPE, CEP72, ID4, PPDPF, AXIN1, ADRA1B, FAM53A, ENG, RNF38, ABHD17A, EEF1G, MFHAS1,
TOR4A, EEF1D, GGT7, SLC20A2, ITPR3, NT5C2, GTF3C1, SYMPK, CBX4, ZNF598, MSL2, ZFP36L2, CAVIN1, PRKCSH, LFNG, CIMAP1C, PTPRJ, ERRFI1, SIPA1L3, ST6GALNAC2, CELSR2, CYBRD1, PFKP, LAMA5, ADD1,
CFAP126, MSN, CAPN1, ZDHHC5, SH3PXD2A, TMEM164, AGAP1, BMP7, GJD3, INTS1, TBC1D9B, SYTL3, SWAP70, HNRNPL, CIMIP2C, LRRC15, TIMP2, SMAD7, SPCS3, PIP4K2B, PPP3R1, HNRNPA0, TPPP, DDX31, FAM53B

Transcription factor: SKI (SKI proto-oncogene)
